GPI-linked ephrin receptor activity
Homo sapiens, miEAA, miRPathDB GO Molecular function mature

microRNAs (1):
- hsa-miR-125b-5p
